# DRGX (dorsal root ganglia homeobox)

Organism: Homo sapiens
Source: ChEA3, ARCHS4 co-expression library
Content: the 300 genes whose expression follows the factor's most closely across public RNA-seq samples

Co-expressed genes (300):
KCNH6, LHX3, POU4F3, SKOR1, CCER2, ENC1, USH2A, FOXO6, RIC3, ZNF385A, NWD2, DLX4, KRT9, ADRA2B, KIF19, SLC6A18, LONRF2, OR5BT1P, RPS12P10, INSM1, TLX3, GFY, KCNS2, PTS, RAPGEF6,
OLFM3, HSPA2, GRID1, KIF26A, WASF1, ATP2B1, ATP6V1A, TCERG1L, PLEKHA6, GPR156, NECAB1, XKR7, CNN3P1, CDH9, CARF, CDC42BPG, DLX3, KCNIP4, OR2L6P, RTN4RL2, CNIH2, SHOX2, DACT1, DPY19L2P1, MAGEC3,
CCNQP1, HACE1, PAK6, CASZ1, PRNP, PDXP, RBFOX1, RTN4, GLRX3P2, SNAP25, TUBBP10, NHLH1, GRIA2, MICAL2, GAPDHP55, TANC2, SOWAHA, KLHL2, GABRA4, CAV3, RASD2, NEFH, R3HDM1, STX1A, HAND2,
MCHR2, SYN2, PEG3, UNC13A, SPTBN2, CDKN2C, NRIP2, MED28P3, GPRIN1, HEPACAM2, ZFR, AK4P5, HDAC4, MTND2P7, TAMALIN, RHBDL3, SHD, HOMER1, B4GALNT3, ATOH1, E2F1, ARHGEF9, CCP110, POLR2I, SPSB4,
ADCY1, DACH1, OR10AK1P, CDK5R2, NMNAT2, GPR158, USP32P2, RIMBP2, PREPL, FMN2, CABP1, GLULP4, FRRS1L, KCNC2, POU4F1, CYP4F29P, TBC1D8B, FAM171B, SPACA5, SEL1L3, CHRNA3, PURG, GABRA1, FBXW7, HPCA,
CHRNB2, NELL1, MARK2P10, SLC35D3, ARHGAP20, ABCG4, RIMS3, INSRR, KIF1A, PRR23D1, GRIN2C, PITX1, CPLX1, ARHGEF7, PRPH, CNKSR2, DPYSL5, PRR23D2, ARPP19, PRKCA, SYT13, OR10T2, BRPF3, NRXN3, DLGAP3,
ACSL6, IGFBPL1, SPTBN4, CLDN9, HECW2, NEUROG1, SHE, TRAF6P1, STMN3, SCN3B, CARHSP1, KRT20, CLASP2, GRIA4, RPS3AP3, NDUFAF4P3, TMTC4, MFSD8, ATP2C1, CCNT2P1, RNY4P13, BACE1, MYO15A, FRMPD1, OR2AM1P,
GABRB2, LMBRD2, CPNE6, GNAO1, ADORA1, FXYD7, FAM90A9, NEURL1B, CDKAL1, SRP68P2, PHOX2A, OR51B3P, PPM1E, MEMO1P1, INPPL1, CHST8, DNAJC6, PGAP4, CEP44, ISL1, ITPKA, TAF5L, MNX1, TTLL7, SLC6A2,
GRM5, ADRA2C, SLC18A2, VWA5B2, CALM2, AAK1, RCOR2, BMPR2, VSTM2B, GRM2, FAM222A, ANKRD54, SLITRK5, COL9A2, DNAJC19P2, VSNL1, GLRA2, CDH24, MYT1, CORO2A, ARL13A, SEZ6L, CLEC18C, DBH, SYNPR,
IGSF22, NUTF2P4, RNF182, GABRB3, SMC2, ATP8B2, ADGRB2, SRRM3, CDAN1, KIAA1549L, DOK6, GSK3B, DUX4L19, ELAVL2, KCNJ4, NEFM, USP9YP14, LRP12, SMIM43, OR52B2, CNRIP1, REXO1L2P, RNF20, ADAM11, NTN3,
OLFM1, SYT9, AKAP6, ZNF157, TMEM74, OR2B4P, SNAP91, REPS1, CMTM1, OXCT2, TLX2, BMF, CDK19, ZNF326, BCL2L1, RET, SUN1, CSMD1, ATP2B3, KCNC1, SLC5A8, NEURL1, SLC26A4, DIRAS1, CUEDC1,
USP17L9P, BRSK2, CLEC18A, CACNG4, WDR17, PIEZO2, UNC5B, DVL3, UBFD1, HS6ST1, ANKRD62P1, P2RX3, ANKRD20A11P, RPL12P31, VN1R6P, HSP90AA4P, FABP5P4, PTK7, CADM2, YWHAG, KPNA5, ST6GALNAC5, MANEAL, SLC35E2B, HNRNPDL
